# intermediate stratum of r6BI

Organism: Mus musculus
Source: Enrichr library Allen Brain Atlas
Set type: genes expressed above or below the brain average in a brain structure
Resource: http://www.brain-map.org/

Up-regulated or higher (301):
Abhd10, Abraxas2, Acad8, Acadm, Acbd3, Actr5, Adamtsl2, Agbl2, Agpat3, Agr2, Agr3, Aicda, Aldh1a3, Alkbh2, Alx1, Ampd3, Anxa2, Apcs, Apob, Apobr, Aqp9, Armcx5, Artn, Asb14, Asb5,
Awat1, Barx2, Batf, Bcar1, Bckdk, Bend3, Bhmt2, Blmh, Bpifb1, Brca2, Btd, C12ORF65, C1ORF68, C4ORF19, C4ORF51, C9ORF85, Cabyr, Capza3, Cast, Catsper2, Ccdc8, Cd302, Cd83, Cda, Cenpq,
Chm, Chrnb3, CHST6, Ckap2l, Clcn5, Clrn3, Colec11, Coq7, Crbn, Csgalnact2, Ctrc, Cyp7a1, Cyth2, Dand5, Dck, Ddx11, Depdc7, Derl3, Dip2c, Dis3l, Dmbx1, Dmp1, Dmtf1, Dnajc5b, Dnase1,
Dsc2, E2f5, Egf, Eif5, Elf4, Emd, Emilin3, ERVFRD-1, Etfdh, Etv3, Fam170b, Fam174a, Fan1, Fbxl7, Fbxo17, Fcho2, Fggy, Folr2, Foxf1, Frg1, Gab1, Galc, Galnt1, Galntl5, Gbp2,
Gbx2, Gem, Ggct, Gjb3, Glb1, Glod5, Gmps, Gpr37, Gramd2b, Grem2, Gsx2, H3c8, Hmgb4, Hmox1, Hmx1, Hmx3, Hoxd10, Hpx, Hspa12b, Impg1, Inhbe, Ints4, Ip6k3, Irak1bp1, Irak3,
Itpr3, Jpt2, Kat5, Kcnmb2, Kcns3, Kcp, Kdm5d, KIAA0391, KIAA1324L, Kiss1, Klf6, Klhl25, Klhl8, Lcn9, Lcorl, Lin9, Lipi, Lmod2, Lrp2, Lrrc27, Lrrc8c, Lrriq4, Lrsam1, Lxn, Ly6g6d,
Mad1l1, Mast4, Mb, Mcam, Mcm3, Med18, Mill2, Mindy1, Mospd3, Mrpl47, Msgn1, Msto1, MZT2A, Ndst2, Ndufaf2, Nhlh1, Nmrk1, Nodal, Nudt15, Nxph2, Ocm, Olig3, Onecut2, Or10j5, Pcdhb1,
Pcdhga2, Pcnx3, Pgghg, Pheta2, Phospho2, Phox2a, Pik3cg, Pkd2l1, Pknox1, Plaat5, Plac8, Plekhm1, Plxna3, Pnliprp1, Pnpo, Pop7, Popdc2, Ppp1r27, Ppp2r2b, Ppy, Prkaa1, Prodh2, Prpf3, Prpsap1, Prr9,
Prss37, Psma8, Tns1, Pycr2, Pyy, Qprt, Rab30, Rabep2, Rbbp5, Rel, Rfxank, Rhag, Rnf222, Rpp40, Rtl3, Samd15, Sap30l, Scaper, Scn7a, Scpep1, Sfrp4, Sgpp1, SIGLEC8, Skp2, Slc12a3,
Slc15a3, Slc16a12, Slc1a7, Slc35b3, Slc35f2, Slc38a4, Sncg, Sox13, Spaca7, Spn, Spon2, Spryd4, Srp68, Srprb, St8sia4, Stat1, Stx17, Syce2, Syt3, Syt4, Taar5, Tada2b, Taf7l, Tarm1, TAS2R4,
Tbata, Tbx15, Tbx21, Tbxas1, Tc2n, Tcea3, Tfpi, Tfr2, Thumpd2, Tjp3, Tmc4, Tmem17, Tmem192, Tmem54, Tmprss7, Tnni3k, Top3a, Traf3, Traf7, Trim36, Trim8, Trpv1, Tshr, Ube2f, Ucp3,
Ufc1, Umodl1, Usp40, Usp49, VN1R4, Wbp2nl, Wnt2b, Wnt4, Wnt8b, Wt1, Xpnpep2, Yars1, Yipf2, Zcchc17, Zcwpw1, Zfp112, Zfp3, Zfp341, Zfp503, Zfx, Zkscan2, ZNF189, ZNF208, ZNF471, Znrd2,
Zscan29

Down-regulated or lower (300):
Abca9 Ablim3 Acot4 Actn2 Actrt2 Agbl5 Agpat1 Ak4 AKR1C4 Ambp Amotl2 Ankrd45 Ankrd7 Ano1 Anpep Apold1 Areg Arhgap29 Arhgap45 Arhgef26 Arl13b Armc3 Asrgl1 Atf7ip Atp4b
Atp6v1e2 Barhl1 Bhlhe23 Bmp2k C10ORF54 C11ORF68 C16ORF46 C16ORF96 C1ORF189 C1qa C1qb C2ORF49 C2ORF70 C3ORF70 C6ORF201 Cabp5 Cacna1g Camk2a Catsperg2 Ccdc57 Ccdc60 Ccdc68 Ccdc82 Cd44 Cd68
Cdk5 Celf2 Cenpe Cenpk Chrna10 Cib4 Cilk1 CLEC18B Cnfn Commd7 Cpxm2 Csf1r Ctxn1 Cybrd1 CYP2C8 Cyria Dcaf12 Dcaf12l2 Dclre1a Dclre1b Ddx39b Dmrt1 Dnajc19 Dsc3 Dusp12
Ednrb Eef2kmt Egfr Ehd2 Eif2ak1 Emilin1 Epor Epyc Erlin2 Eya1 FAHD2B Faim Fam107a FAM90A1 Fbxl14 Fgf2 Frat2 Frmd6 FUT10 Galr3 Gata5 Gdpd2 Gins2 Gkn2 Glipr2
Gpr151 Gpr33 Gpr39 Gstcd Gtf2a1 H2ac15 Hes5 Hfe Hltf Hoxa3 Ifit1bl2 Igfbp1 Igfbp5 Il17ra Insrr Itm2c Jph2 Kcnip3 Kcnk16 Kcnk18 Kctd13 Kif11 Klhl31 Klk10 Krt18
Krt20 Lamb1 Laptm5 Leng8 Lgals3 Lman1 Lonrf3 Loxl1 Lrrc40 Lrrc52 Lsm11 Ly6d Map3k15 Gckr Marchf1 Matcap1 Mc2r Med6 Mertk Metap2 Mgst1 Mmrn1 Moxd1 Mpp3 Mpv17l2
Mrc1 Mrpl14 Mrps17 Msr1 Mtfr1 Mynn Myo3a Myom1 Nckap1l Ndufb11 Necap2 Nedd4l Ninj2 Nkd1 Nnat Npr1 Nup50 Nup88 Olah Olfml3 Omp Opn4 Or11h6 Or1l8 Or1q1
Or4e2 P2ry6 Parp2 Pax6 Pcdhga10 Pcdhga5 Pcdhgb5 Pcgf5 Pck2 Pde6a Pdgfc Pdxp Per2 Pik3r6 Pirb Pitx2 Pkhd1l1 Pla2g3 Plagl1 Plcxd3 Plec Plek Polr2d Pou1f1 Prkcq
Prr11 Prr3 Ptchd3 Ptprc Ptprz1 Rangrf Rasd2 Rassf10 Rfc5 Rfx4 Rhbdd1 Rhobtb1 Rnf5 Rorb Rsph4a S100a8 SAA2-SAA4 Sack1a Sap30bp Sash1 Saxo6 Scn5a Sec61a1 Sema3f Sema4c
Septin12 Sirt6 Slc13a2 Slc17a9 Slc1a3 Slc25a38 Slc30a1 Slc38a11 Slc45a2 Slc46a3 Slc4a1ap Slc52a2 Slc66a2 Slc7a11 Smarca1 Smyd1 Snx15 Sox14 Spag16 Spag8 Sqor Srgap1 Srsf9 Sspn St14
Sugp2 Sult6b1 Svbp Synpr TAS2R13 Tbc1d16 Tcap Tcea1 Tcp11l2 Polk Tent5b Tesk2 Tinagl1 Tmem196 Tmem221 Tmem232 Tmprss11e Tnfrsf13c Tpsg1 Tram1 Tram1l1 Ttc13 Ttll3 Ttyh1 Txndc12
Uggt2 Ugt1a1 Unc5c Usp26 Usp46 Usp51 Utp23 Vamp7 Vps45 Wdpcp Wdr83 Xrcc4 Zbtb8a Zcchc24 Zdhhc6 Zfp14 Zfp467 Zfp551 Zfp608 Zfp92 Zic1 Zmat1 ZNF184 ZNF416 ZNF777
